Gene set: Decreased Corpora Lutea Number MP:0002680
Species: Mus musculus
Database: Enrichr library MGI Mammalian Phenotype Level 4 2024
Set type: genes associated with a phenotype
Resource: http://www.informatics.jax.org/

Genes (31):
Il33, Aqp4, Sod1, Fmr1, Grem2, Cftr, Nos3, Ptger2, Esr2, Cpeb3, Ahr, Hsd17b1, Tnfaip3, Nos1, Lepr, Gas2, Mark2, Fancl, Clpp, Csf1, Ubb, Prkaa1, Mlh1, Six6, Herc2,
Akt2, Ghr, Oas1b, Nr2c2, Gnrhr, Ccs
